# ERBB2IP

Organism: Homo sapiens
Source: Harmonizome dataset Pathway Commons Protein-Protein Interactions
Set type: interacting protein
Association: protein-protein associations from low-throughput or high-throughput protein-protein interaction data
Measurement: association by data aggregation

erbb2 interacting protein. This gene is a member of the leucine-rich repeat and PDZ domain (LAP) family. The encoded protein contains 17 leucine-rich repeats and one PDZ domain. It binds to the unphosphorylated form of the ERBB2 protein and regulates ERBB2 function and localization. It has also been shown to affect the Ras signaling pathway by disrupting Ras-Raf interaction. Alternatively spliced transcript variants encoding multiple isoforms have been observed for this gene. [provided by RefSeq, Nov 2011] (NCBI Entrez Gene Database, 55914)

Genes (1002):
AFAP1 SEPTIN10 DIAPH1 NHERF2 EPC1 AHNAK2 KIF11 CLSTN1 EXOC4 PICK1 TJP2 PHF6 TP53BP2 PCID2 GAPVD1 TUBB3 NAPG KCNA5 MEF2A LANCL1 UQCRFS1 MPP2 USE1 NR2E1 TBC1D1
MCTP2 PRR11 ZFHX3 ATP2B1 MAX CDC26 CDIPT ZNF541 FOXO3 SPC25 CDH2 SYK RAB2A ATG3 YBX1 ARAP3 DNAAF10 MAP3K7 RBX1 DYNLL1 PTBP1 LOX BLOC1S4 CUL3 ARHGAP8
DDX17 MCM4 SNX1 MED12L SEC61B YY1 AKAP8 MIB1 SKIL FGD3 PLA2G4A CAMK2D MPP3 NONO ATP6V0C NAV2 GRIN2B PFDN2 PRKAR1B SQOR PTPN9 MYO1D COG3 RHOT2 DNAH8
USP9X NUP98 EXOC2 TRRAP PRRC2A SCFD2 TAOK1 SH3RF1 H3-3A CCT6A ERGIC2 COG5 VPS37B RIC8A MVP ZNF740 TRAPPC3 BPTF MZT2B CUL5 SACM1L SEPTIN8 DENND6B ELMO3 PLEKHA1
ACTC1 DGKQ DNAJB11 NOD2 CYP2U1 SLC6A12 AJAP1 RRAS SMC3 PITPNM1 EEF1G STARD7 CDV3 SNF8 MFGE8 SEL1L EXOC3 U2AF2 HRAS HOOK1 ZNF106 PDLIM4 MRPL53 DOCK1 KIF25
H1-1 LAMB1 NUP50 LRPPRC PREX2 RRP1B SYNE1 TRAPPC4 NRXN3 ABR VPS33A MUC5AC PABPC1 CNTN5 ATP6V1B2 RAB11FIP5 IGF2BP2 ATP6V1D IQCE REPS1 NUP93 GOLIM4 KCNA4 RAB43 GPR158
SNAP23 XPOT DDX24 SSBP1 VPS28 CHAF1B VPS29 RPS6KA1 NAGLU RAP1GDS1 TPRN ACTN1 SPATA31E1 PSAP SNAPIN ANXA9 ARHGEF26 WDR82 RPS6KA4 PPP2R1B MAPK1 SCN4A PDLIM7 CDC23 DTNBP1
PTPN6 STK39 ANXA2 VPS36 PDCD4 EHHADH KNDC1 RAF1 TKT STXBP3 SHOC2 MKI67 SMC1A RPS27L WDFY1 RAB3GAP2 PKM MAST4 ARCN1 RAB8A BANF1 NUDC RPL3 RFX7 VAC14
KLF5 ABCA1 PML TBC1D9B TXLNA ATP6V1E1 PLEKHH1 ADRM1 USP7 FZD10 MTCH1 ACACA ARHGAP18 MCC PALD1 MYO18A RNF130 SEC11C SEPTIN7 GOPC COPE MAP2K4 MUC3A FGD4 CHEK1
STAM CPSF2 LIMS1 NPR1 PLOD2 VPS35 ELFN1 NCSTN SNX15 STX3 TBL2 TCP1 VTA1 UNC93B1 TSN ATP2B4 TUBB6 MAP3K5 MYC SRP9 RFC4 GBA1 SNX17 MVB12A DYNLRB1
TENM2 ARHGAP1 RHEB ATP5MF MRGBP RHOT1 PRKAB1 ARL2 MRPL14 EPB41L5 MLH3 RAB9A PPP1CC WASHC5 IKZF2 SIPA1L3 ZFPL1 FOSL2 YAF2 ARSB GRTP1 PHLDB2 PPA2 MYOF SKP1
MAP1A ADNP LIN7C TUT4 GOLPH3L AP2M1 PPP3CB ZWILCH USO1 SGK3 TRPM1 SELENBP1 ARID4B USP10 SACS DIRAS2 PTPN14 GABRR1 RPS21 OSBP TUBGCP2 MCF2L2 MATN4 TMED1 FOSL1
IGF2BP3 KLC1 GUCY1A2 PRKAR2A ARFGEF1 ARHGEF1 AP2B1 GNA11 ABCA9 CDK11A COG4 PIK3R4 RAB35 NRAS RAB5A MICALL2 RAB1B STK38 AP4B1 CDK5 CDCA2 LMO2 IRS1 LSG1 NPC1L1
ABRA CASK RANBP1 AP3S1 URGCP TUBA4A TRIM28 SNX6 TMPRSS11A SLC25A5 CHCHD3 USP36 MYO6 NPTX2 STX4 RPS6KA5 TAGLN2 RPS6KA3 TNK1 LMO7 RAC1 LMO1 ACSF2 AP2A2 VAMP3
ABCB1 FERMT3 CEP55 SH3GLB2 SEPTIN2 IMMT SLC5A5 TRAPPC5 CALD1 MAP3K1 PKP4 ECSIT EHD4 PSEN1 ARHGAP17 LAMP1 RUNX1 OSBPL8 ADISSP TF ZW10 HSPA8 BAIAP2 DOP1B NRDC
SLC25A6 SKI CBFB SCAMP2 IL1B CAVIN3 ZC3H18 TNFRSF18 KLC4 VPS26A RCN1 PDHA2 RHOG CALR USP48 KIF5B ERLIN2 CALCOCO2 OSBPL3 RAB18 RAB1A ATR AP3B1 RAB7A HOOK2
RPL26L1 AP1S1 STAT5A XDH GBF1 AGPAT1 DDX47 NABP2 FHL2 VIPR2 DHX58 CAD TAP2 SETX PRKAG1 TAOK3 RAP2B PPP1R11 DGKA SGO2 CDK1 YLPM1 DOCK5 VASP ACACB
MAP4 ZZEF1 RPAP1 XKRX LGALS1 TBC1D15 NEDD1 FRMPD4 ATP6V1H RHOA BNIP1 MFHAS1 VPS51 FNBP1L NCAPG SMARCA5 CEP170 VPS11 ZBTB40 ZNF586 HSPA1B COPB2 EPB41L2 C1orf116 ZBTB18
PDZD2 PSMD2 ACVR2A CDC42BPB PITX2 SH3GLB1 MAPK8 MIPEP RAP1A CTSA GSK3B VAV2 SMURF2 PCTP CCDC85C PGAM5 TGFBRAP1 VPS45 SMAD2 PSMA3 TRIM21 CTSG MAPK14 ASPM BAHCC1
RPRD2 XPO4 SLC5A6 RAB21 TNFAIP8 SH2D3A PPP1R13B FOXP1 PTP4A1 HIP1 MAP2K2 NKIRAS2 PPP2R2A STXBP2 CAB39 FZR1 RMND1 SNX3 CUX1 LRP1B POLR2E CYC1 RABL2A HNF4A STX18
NEK9 STUB1 NAIP VPS33B RALGAPA1 ARG1 IK SNX27 HAUS1 ARL8B PLEK2 DIP2B INSM1 NOMO2 AP3M1 ARFGAP1 ANKFY1 HIRA STAT3 DHX8 VPS25 EXOSC1 SNRPD2 ZNF703 PHLDA2
CSF1 CDK5RAP2 STEAP3 CIB1 PPP1R18 LEMD3 PHLDA3 KARS1 DNAJA2 SEC61G PIH1D1 ARHGEF7 LBX2 SCAMP3 SEC31A NDUFS2 WIPF1 TELO2 PSMC1 TLN1 RARS1 SUCLG1 MRTFA CTNND2 ERBB2
CFL1 CDH1 ARHGEF2 HOXA10 GNAQ EXOC5 STAT5B CHMP6 SHE MCM2 SLC25A3 DYNC1LI2 DCAF7 MOSPD2 DENND3 DCTN2 CNST BICRA SHD MAPK13 HCFC2 POLG YIF1A EXOC6 H2AZ1
SNX9 BUB1 LGALS7B PCBP2 ITGAL ACTG1 TNPO1 DYNC1I2 ARF6 PSPC1 TNS2 CLN5 CLTA GPRC5A PPT1 KIAA0319 ANXA6 ARL6IP1 PITPNA RUFY1 TBC1D10B SBNO2 RIMS2 TUFM SCYL1
UBTF RBFOX2 PPM1B HAUS3 SCAMP1 JAK1 FLII VPS39 ETV3 NAPA ITPK1 UBA52 PACSIN2 RIF1 STX7 TPH1 STOML2 RAD50 WWP2 TXN PHF20 HNRNPC NSF GTPBP1 ATP2B2
CFAP91 PTPN1 PDS5A CNOT11 GOLPH3 RAG1 PPP1R10 PCYOX1 CPSF7 NFIL3 TOX4 FASTKD1 HSPB1 DPM1 STX5 CDYL ATP5PO EXOC8 MAPK12 PPP1R2 GM2A ARID5B GDI2 TSC1 MAGI1
SSR1 SNX7 CDC42EP1 CHD8 DYNC1LI1 YKT6 RAB13 HSD17B4 CNMD GOSR2 ZNF354B XPO7 SNX2 WRNIP1 RUVBL2 PPP1R8 SNX14 RAB20 SNX5 BIN1 ALPK3 SCRIB SMC6 CFTR EGFR
PPP1CB KNTC1 KHDRBS1 KIF20B PADI2 MPP1 FANCM PGD CLASP2 CALM1 URI1 GOLT1B FOXC2 MFN2 RBM10 TMEM131L RBMS2 SNAP29 CTNND1 CSNK1D TRAP1 APPL2 DDX51 DNM1L GOSR1
GALC LYN POLR3A HK1 RPP30 RIN3 BUB3 COPB1 GADD45GIP1 GOLGA7 FAM117B TDG TPP1 TP53 CSNK2A2 PDRG1 SMAD4 MAPKAPK2 RSU1 DLG4 CAVIN1 RALA NCOR2 ARL15 SIGMAR1
CKAP4 SNX13 PLIN3 CTR9 CCM2L LRBA TCF12 TBC1D17 SMC4 MTRF1 NF1 RBPJ BLOC1S2 IST1 RB1 SH3BP4 IL16 YTHDF2 UBC CLCN7 SPATA31H1 VRK1 SNX8 SDHA LAMP2
ERGIC1 DUSP15 PPP1R9B KCNG3 PMF1 TTC19 WDFY3 FLNA STAT1 TRAK1 IL4R SAMD9L ZC3H7B RPS2 ERC1 OSBPL11 ATXN2L CTBP1 SERPINH1 SCARB2 LRRC1 CHUK NEU1 SLC30A9 CYBA
PPP1CA PPP1R13L TFAM H2BC14 VPS16 PPP2R3B RPAP3 CDC42 ATP6V1A GTF3C4 ABCC4 RPS16 SEPTIN9 STX17 PPIP5K2 ARAF VPS18 SMAD1 PABIR2 ARFGEF2 SNW1 RPL4 RUNX2 CHP1 BRWD1
TRABD2A BRD10 CLEC11A TBC1D4 EP400 GRIN2C PJA1 ABI1 SLC25A10 CACNA1G CSPP1 CSMD2 ATAD3B STAT6 OXSR1 CENPV PTK2B BLOC1S1 NLRX1 ITGB4 HADHB ERBB3 WLS SNX12 EXPH5
PDS5B DOCK7 ATM KLF10 RBFA OPHN1 AGK ADIPOR1 HIP1R FERMT1 C4A SH3GL2 RBM39 TM9SF1 SIK3 MAP1S CDC42SE2 SEC61A1 DNAJB12 DOCK9 PIK3R1 TAF2 SMTN DST SDK1
ROBO2 AHNAK SDF4 TEX2 PPP1R7 EXOC7 HTT OBSCN NAAA ARFRP1 TTN TSG101 SFT2D2 SH3BP1 SACK1G MON2 ACAP2 CNOT4 NIBAN2 MAGEB10 RIN1 RAB5B KLC2 ARL5A PPP1R9A
COPZ1 ROCK1 TAP1 ARHGEF10L AMOTL2 ATP5F1C WASH2P SEC22B TNR EXOC1 RRAS2 KIF12 APC FAF2 ETV6 NCOR1 MAPK3 ATP6V1C2 VPS52 SNRPF MAD2L1 LRCH1 RANGAP1 CDC42BPG PRPF6
NAV3 OTUD4 SUCLG2 CROCC SMAD3 SHANK2 LAMTOR3 RINT1 HGS SEPTIN11 PRG4 FIG4 SMYD4 TTI1 ILK PRKAA1 AGTR2 VAPA WASHC4 FRMD6 UBA1 KALRN EPHB2 RALB LMTK2
ACTN2 ANLN LUZP1 AP3D1 CCDC85B EHD1 MOB1B PDZD8 RCOR3 SDF2L1 SCAMP4 RRM1 XYLT1 MAP7D1 ACVR2B DYRK1A CKAP5 QPCTL ANAPC7 SCO2 RHOF SYNJ2BP LCN12 HAX1 GFPT1
ST6GALNAC6 H2AC4 SLC25A12 NF2 POP4 RAB25 GEMIN5 P3H1 VAPB MAP2K3 GANAB LMNA ZFYVE9 ARVCF ADAMTS20 ERP44 PTK2 KIF18A IRF9 PRKDC RPL13 PFDN6 NDUFAF3 SNTB2 CPLX1
BCR NEK6 CLPB MTOR SEC31B SNX19 AIFM2 SMAD7 SPEG MIDEAS JUN DUSP3 KMT2A FN1 STX12 SNX4 BCAP31 KANK2 DACT1 CTNNB1 PLEKHF2 AP2A1 CISD2 HLA-B CTPS1
HOXB5 OPA1

Link: http://www.ncbi.nlm.nih.gov/gene/55914
